# TBA (source: naive B cells) (M152.1)

Organism: Homo sapiens
Source: Blood transcription modules (Li and others, 2014)

Genes (21):
- LOC100286895 (cell division cycle 27 homolog pseudogene)
- TAT (tyrosine aminotransferase)
- GTF2A1L (general transcription factor IIA subunit 1 like)
- POU4F2 (POU class 4 homeobox 2)
- LRRC37BP1 (leucine rich repeat containing 37B pseudogene 1)
- AMER2 (APC membrane recruitment protein 2)
- KCTD16 (potassium channel tetramerization domain containing 16)
- OR7E24 (olfactory receptor family 7 subfamily E member 24)
- LOC100132247
- IMPG2 (interphotoreceptor matrix proteoglycan 2)
- LOC100271840
- LOC100131298
- TMEFF2 (transmembrane protein with EGF like and two follistatin like domains 2)
- HERC2P7 (HERC2 pseudogene 7)
- LOC100286993
- ANKRD20A1 (ankyrin repeat domain 20 family member A1)
- ADAMTS20 (ADAM metallopeptidase with thrombospondin type 1 motif 20)
- TRIM49 (tripartite motif containing 49)
- IFNA10 (interferon alpha 10)
- MEFV (MEFV innate immunity regulator, pyrin)
- TPTE (transmembrane phosphatase with tensin homology)
